smooth muscle tissue development
Rattus norvegicus, Gene Ontology annotations

The process whose specific outcome is the progression of smooth muscle over time, from its formation to the mature structure.

Identifier: GO:0048745
Parent terms: is a muscle tissue development
Child terms with annotated genes: aorta smooth muscle tissue morphogenesis (6); lung smooth muscle development (2); ureter smooth muscle development (3); kidney smooth muscle tissue development (2)
Aspect: biological process
Evidence codes: IBA biological aspect of ancestor; ISO sequence orthology; ISS sequence or structural similarity

Genes annotated directly (3):
- Foxp2 (forkhead box P2): acts upstream of or within, ISO | involved in, IBA
- Bmp4 (bone morphogenetic protein 4): involved in, ISS; ISO
- Nf1 (neurofibromin 1): acts upstream of or within, ISO | involved in, ISS

Genes annotated directly: acts upstream of or within, ISO (11):
- Dlg1 (discs large MAGUK scaffold protein 1)
- Fabp1 (fatty acid binding protein 1)
- Fosl2 (FOS like 2, AP-1 transcription factor subunit)
- Foxp1 (forkhead box P1)
- Ihh (Indian hedgehog signaling molecule)
- Pdgfrb (platelet derived growth factor receptor beta)
- Schip1 (schwannomin interacting protein 1)
- Tiparp (TCDD-inducible poly(ADP-ribose) polymerase)
- Tshz3 (teashirt zinc finger homeobox 3)
- Zfand5 (zinc finger AN1-type containing 5)
- Zfp950l8 (zinc finger protein 950 like 8)

Genes annotated directly: involved in, ISO (8):
Tfap2b, Eng, Smo, Shh, Stra6, Ptch1, Npr2, Itga8

Further genes annotated to more specific terms (10):
Six1 Col3a1 Efemp2 Mir145 Mir143 Srf Mylk Osr1 Prox1 Sox9
